# stapes

Organism: Mus musculus
Source: Alliance of Genome Resources curated wild-type expression
Aspect: anatomical structure

Genes expressed here (10):
- Gdf5 (growth differentiation factor 5): (TS23, RNA in situ) PMID:29139542
- Boc (BOC cell adhesion associated, oncogene regulated): (TS23, RNA in situ) PMID:29139542
- Acan (aggrecan): (TS25, RNA in situ) PMID:18096605; (TS24, RNA in situ) PMID:18096605; 1 more
- Nog (noggin): (TS24, RNA in situ) PMID:18096605
- Gdf6 (growth differentiation factor 6): (TS26, RNA in situ) PMID:12606286; (TS25, RNA in situ) PMID:12606286
- Bmp2 (bone morphogenetic protein 2): (TS24, RNA in situ) PMID:18096605
- Cpxm1 (carboxypeptidase X, M14 family member 1): (TS24, RNA in situ) PMID:10073577
- Ptch1 (patched 1): (TS23, RNA in situ) PMID:29139542
- Gas1 (growth arrest specific 1): (TS23, RNA in situ) PMID:29139542
- Cdon (cell adhesion associated, oncogene regulated): (TS23, RNA in situ) PMID:29139542

Identifier: EMAPA:18585
Parent terms: is a ossicle
